# Deep plantar creases

Organism: Homo sapiens
Source: Enrichr library DisGeNET
Set type: genes associated with a disease
Resource: https://www.disgenet.org

Genes (9):
GPR101, MTOR, HRAS, ASXL1, TBL1XR1, ABCC9, ATP6V0A2, KCNJ8, AIP
